Organism: Macaca mulatta
Source: Gene Ontology annotations
Aspect: biological process
Evidence codes: IEA electronic annotation

Genes annotated directly: involved in, IEA (19):
- A0A1D5QK65
- A0A5F8A6J7
- CHMP1B
- CHMP2A
- CHMP2B
- CHMP3
- CHMP4A
- CHMP4B
- CHMP4C
- CHMP5
- CHMP6
- CHMP7
- EXPH5 (exophilin 5)
- RAB27B (RAB27B, member RAS oncogene family)
- SNF8 (SNF8 subunit of ESCRT-II)
- TM9SF1 (transmembrane 9 superfamily member 1)
- TSPAN6 (tetraspanin 6)
- VPS25 (vacuolar protein sorting 25 homolog)
- VTA1 (vesicle trafficking 1)

Further genes annotated to more specific terms (17):
DENND10 LAPTM4B LYST MVB12A PDCD6IP PTPN23 RUFY4 SNTB2 SNX32 SORT1 STAM UBXN6 VCP VPS28 VPS36 VPS4A VPS4B

GO term: multivesicular body sorting pathway
A vesicle-mediated transport process in which transmembrane proteins are ubiquitylated to facilitate their entry into luminal vesicles of multivesicular bodies (MVBs); upon subsequent fusion of MVBs with lysosomes or vacuoles, the cargo proteins are degraded.
Identifier: GO:0071985
Parent terms: is a vesicle-mediated transport
Child terms with annotated genes: endosome transport via multivesicular body sorting pathway (29)
